Organism: Homo sapiens
Source: Harmonizome dataset GO Molecular Function Annotations 2023
Set type: molecular function
Association: gene-molecular function associations from curated gene annotations
Measurement: association by literature curation

Genes (12):
MEIOB, TATDN1, EXD2, TREX2, EXO5, APEX1, REXO2, ISG20, TREX1, POLE, APEX2, POLD1

Gene list: 3'-5'-DNA exonuclease activity
Catalysis of the sequential cleavage of mononucleotides from a free 3' terminus of a DNA molecule. (Gene Ontology, GO_0008296)
Link: http://amigo.geneontology.org/amigo/term/GO:0008296
